GO term: positive regulation of leukocyte differentiation
Species: Rattus norvegicus
Database: Gene Ontology annotations
Description: Any process that activates or increases the frequency, rate or extent of leukocyte differentiation.
Identifier: GO:1902107
Synonyms: positive regulation of immune cell differentiation; positive regulation of leucocyte differentiation; up regulation of immune cell differentiation; up regulation of leucocyte differentiation; up regulation of leukocyte differentiation; up-regulation of immune cell differentiation
Parent terms: is a regulation of leukocyte differentiation; is a positive regulation of hemopoiesis
Regulates: positively regulates leukocyte differentiation
Child terms with annotated genes: positive regulation of myeloid leukocyte differentiation (84); positive regulation of lymphocyte differentiation (124); positive regulation of dendritic cell differentiation (5)
Aspect: biological process
Evidence codes: IEA electronic annotation

Genes annotated directly (1):
- Il23a (interleukin 23 subunit alpha): involved in, IEA

Further genes annotated to more specific terms (203):
Ccl9, Lao1, Il6, Trem2, Rara, Foxo3, Pou4f2, Gnas, RT1-Db1, Foxp3, Zmiz1, Xrcc6, Pik3r6, Il20, Malt1, Il34, Sart1, Cd1d1, Hmgb1, Rhoa, Cyld, Traf6, Slc9b2, Shh, Ihh,
Cd40lg, Acin1, Ocstamp, Dusp10, Zbtb46, Evi2b, Hlx, Il2ra, Gli3, Zbtb7b, Brd2, Hax1, Calca, Gsk3b, Ca2, Stat5b, Vsir, Gpr68, Nckap1l, Il5, Prkdc, Fadd, Mdk, Opa1, Coro1c,
Adam8, RT1-Da, Ikzf1, Lilrb4, Itgam, Runx3, Egr3, Atp11c, Il36b, Notch2, Il10, Ninj1, Gas6, Ripk2, Rhoh, Il2rg, Gpr65, Trib1, Cd101, Lck, Ddrgk1, Nlrp3, Dcstamp, Dlk1, Pla2g3,
Ptprc, Stat5a, Tesc, Pf4, Ambra1, Ifng, Prdm1, Rab44, Ap3d1, Axl, Gfi1b, Cd46, Il7r, Cbfb, Ep300, Gimap5, Ctnnbip1, Csf1r, Klf10, Il17a, Casp8, Anxa1, Zap70, Tmem64, Il12a,
Hsf1, LOC120098270, Pou4f1, Lgals5, Hcls1, Nedd9, Ppp2r3c, Inpp5d, Cd83, Ripk1, Ccl3, Bad, Tnfsf11, Tm4sf19, Il3, Pnp, Prkca, Lef1, Asxl2, Runx1, Jun, Kitlg, Syk, Tyrobp, Ap3b1,
Rptor, Ager, Ror2, Sox12, Sox4, Creb1, Btn2a2, Socs5, Prkcz, Il4i1, Csf1, Id2, Xbp1, Fos, Bcl6, Tnf, Il18, Ccr1, Nfkbiz, Il15ra, Pck1, Cd27, Tgfb1, Il12b, Spi1,
Tnfrsf11a, Shb, Il4r, Eeig1, Lif, Mmp14, Socs1, Flt3lg, Mir326, Carmil2, Tox, Il15, Vnn1, Tnfsf4, Zbtb16, Fes, Tnfsf9, Brd4, Ccl5, Mir145, Tgfbr2, Rasgrp1, RT1-DMa, Il21, 4930438A08Rikl,
Gata3, Il7, Nkap, Mir223, Cd74, Pcid2, Sox13, Tescl, Kat5, Zfp36l1, Rb1, Zbtb1, Nfkbid, Ppp3ca, RT1-M3-1, Cd4, Mir214, Il1rl2, Il2, Rag1, Klhl25, Il4, Sash3, Csf2, Ccl19,
Ada, RT1-Ba, Ppargc1b
